YEATS2
Homo sapiens, Enrichr library BioPlex 2017

Set type: proteins that physically interact with the named protein or belong to its complex
Resource: http://bioplex.hms.harvard.edu/

Genes (18):
WDR5, MBIP, PSME3, TADA3, IKZF5, EIPR1, BCAT1, SGF29, CBY2, PSMC3, RFPL4B, KYAT1, CARD8, CDH19, LMO2, MAGEA10, TP53INP1, IL17RA
